# isolated growth hormone deficiency type IB

Organism: Rattus norvegicus
Source: Alliance of Genome Resources disease annotations
Evidence codes: IEA electronic annotation

An isolated growth hormone deficiency characterized by autosomal recessive inheritance of low but detectable levels of GH, short stature, significantly retarded bone age, and a positive response and immunologic tolerance to growth hormone therapy that has material basis in mutation in the GH1 or GHRHR genes on chromosomes 17q23.3 and 7p14.3, respectively.

Associated genes (2):
- Ghrhr (growth hormone releasing hormone receptor): implicated via orthology, IEA based on GHRHR (Hsa)
- Gh1 (growth hormone 1): implicated via orthology, IEA based on GH1 (Hsa)

Identifier: DOID:0060874
Synonyms: congenital IGHD type IB; congenital isolated GH deficiency type IB; congenital isolated growth hormone deficiency type IB; dwarfism of Sindh; GHRHR-RELATED CONDITION; GHRHR-RELATED DISORDERS
Parent terms: is a isolated growth hormone deficiency; is a pituitary gland disease
